G protein-coupled receptor binding
Gallus gallus, Gene Ontology annotations

Binding to a G protein-coupled receptor.

Identifier: GO:0001664
Synonyms: G protein coupled receptor binding; G-protein coupled receptor binding
Parent terms: is a signaling receptor binding
Child terms with annotated genes: frizzled binding (30); smoothened binding (3); thyrotropin-releasing hormone receptor binding (2); opioid receptor binding (4); adenosine receptor binding (5); adrenergic receptor binding (8); adrenomedullin receptor binding (1); angiotensin receptor binding (2); bradykinin receptor binding (1); C5a anaphylatoxin chemotactic receptor binding (1); calcitonin receptor binding (1); cannabinoid receptor binding (1); endothelial differentiation G protein-coupled receptor binding (2); ghrelin receptor binding (1); glucagon receptor binding (2); G protein-coupled serotonin receptor binding (1); olfactory receptor binding (1); parathyroid hormone receptor binding (1); prostanoid receptor binding (2); taste receptor binding (1); G protein-coupled glutamate receptor binding (5); chemokine receptor binding (43); dopamine receptor binding (7); neuropeptide receptor binding (22)
Aspect: molecular function
Evidence codes: IBA biological aspect of ancestor; IEA electronic annotation; ISS sequence or structural similarity

Genes annotated directly (4):
- ARHGEF11 (Rho guanine nucleotide exchange factor 11): enables, IEA; IBA
- ARHGEF12 (Rho guanine nucleotide exchange factor 12): enables, IEA; IBA
- GNAI1 (G protein subunit alpha i1): enables, ISS
- LOC107051449 (beta-arrestin-1): enables, IBA; IEA

Genes annotated directly: enables, IEA (20):
- ANAPC11 (anaphase promoting complex subunit 11)
- DNAJA1 (DnaJ heat shock protein family (Hsp40) member A1)
- FYN (FYN proto-oncogene, Src family tyrosine kinase)
- GNA11 (G protein subunit alpha 11)
- GNA12 (G protein subunit alpha 12)
- GNA13 (G protein subunit alpha 13)
- GNA14 (G protein subunit alpha 14)
- GNAQ (G protein subunit alpha q)
- HSPA8 (heat shock protein family A (Hsp70) member 8)
- NPW (neuropeptide W)
- NPY (neuropeptide Y)
- PARK2 (parkin RBR E3 ubiquitin protein ligase)
- POMC (proopiomelanocortin)
- RSPO1 (R-spondin 1)
- S1PR1 (sphingosine-1-phosphate receptor 1)
- S1PR2 (sphingosine-1-phosphate receptor 2)
- STUB1 (STIP1 homology and U-box containing protein 1)
- TUB (tubby bipartite transcription factor)
- USP20 (ubiquitin specific peptidase 20)
- USP33 (ubiquitin specific peptidase 33)

Genes annotated directly: enables, IBA (7):
- A0A8V0WZG3
- ARR3 (arrestin 3)
- GRK2 (G protein-coupled receptor kinase 2)
- SAG (S-antigen visual arrestin)
- STK32B (serine/threonine kinase 32B)
- STK32C (serine/threonine kinase 32C)
- UTS2B (urotensin 2B)

Further genes annotated to more specific terms (135):
- WNT6 (Wnt family member 6)
- VIP (vasoactive intestinal peptide)
- RTP2 (receptor transporter protein 2)
- CCL17 (C-C motif chemokine ligand 17)
- ADRA2A (adrenoceptor alpha 2A)
- UCN3 (urocortin 3)
- AvBD7 (avian beta-defensin 7)
- GPHB5 (glycoprotein hormone beta 5)
- CXCL13L1 (C-X-C motif chemokine ligand 13 like 1)
- EDN2 (endothelin 2)
- CCL5 (C-C motif chemokine ligand)
- PMCH (pro-melanin concentrating hormone)
- WNT11 (Wnt family member 11)
- CXCL21 (C-X-C motif chemokine ligand 21)
- UCHL1 (ubiquitin C-terminal hydrolase L1)
- PALM (paralemmin)
- WNT8A (Wnt family member 8A)
- WNT9A (Wnt family member 9A)
- RNF215 (ring finger protein 215)
- MYOC (myocilin)
- AKAP5 (A-kinase anchoring protein 5)
- S100A14 (S100 calcium binding protein A14)
- ADCYAP1 (adenylate cyclase activating polypeptide 1)
- LOC121110414 (corticoliberin-like)
- GIP (gastric inhibitory polypeptide)
- AvBD6 (avian beta-defensin 6)
- DVL2 (dishevelled segment polarity protein 2)
- RALA (RAS like proto-oncogene A)
- PENK (proenkephalin)
- P46157
- PDYN (prodynorphin)
- WNT5B (Wnt family member 5B)
- FEM1A (fem-1 homolog A)
- GCG (glucagon)
- WNT7B (Wnt family member 7B)
- FZD7 (frizzled class receptor 7)
- NPFFR2 (neuropeptide FF receptor 2)
- AvBD9 (avian beta-defensin 9)
- DEFB4A (defensin beta 4A)
- OSGIN1 (oxidative stress induced growth inhibitor 1)
- CCKBR (cholecystokinin B receptor)
- PTH (parathyroid hormone)
- LRP6 (LDL receptor related protein 6)
- AGTR1 (angiotensin II receptor type 1)
- WNT2B (Wnt family member 2B)
- CXCL13L3 (C-X-C motif chemokine ligand 13-like 3)
- CCL30A (C-C motif chemokine ligand 30A)
- RAPGEF2 (Rap guanine nucleotide exchange factor 2)
- CCL20 (C-C motif chemokine ligand 20)
- CCL29 (C-C motif chemokine ligand 29)
- EDN3 (endothelin 3)
- RSPO3 (R-spondin 3)
- REEP2 (receptor accessory protein 2)
- WNT2 (Wnt family member 2)
- WNT3A (Wnt family member 3A)
- WNT9B (Wnt family member 9B)
- CCL30B (C-C motif chemokine ligand 30B)
- LOC121111891 (orexigenic neuropeptide QRFP-like)
- HOMER3 (homer scaffolding protein 3)
- P2RY2 (purinergic receptor P2Y2)
- A0A8V1AI14
- FZD1 (frizzled class receptor 1)
- AvBD14 (avian beta-defensin 14)
- AvBD1 (avian beta-defensin 1)
- PYY (pancreatic polypeptide)
- WNT11B (Wnt family member 11B)
- ZNRF3 (zinc and ring finger 3)
- CCL36 (C-C motif chemokine ligand 33)
- ITCH (itchy E3 ubiquitin protein ligase)
- CCL19 (C-C motif chemokine ligand 19)
- CXCL12 (C-X-C motif chemokine ligand 12)
- TMED2 (transmembrane p24 trafficking protein 2)
- A0A8V0X8L8
- AvBD13 (avian beta-defensin 13)
- NEDD4 (NEDD4 E3 ubiquitin protein ligase)
- WNT4 (Wnt family member 4)
- CLIC6 (chloride intracellular channel 6)
- GOPC (golgi associated PDZ and coiled-coil motif containing)
- CXCL13 (C-X-C motif chemokine ligand 13)
- NMU (neuromedin U)
- IL8L1 (interleukin 8-like 1)
- AGT (angiotensinogen)
- RNF43 (ring finger protein 43)
- PTCH1 (patched 1)
- PSMC5 (proteasome 26S subunit, ATPase 5)
- SFRP1 (secreted frizzled related protein 1)
- CXCL14 (C-X-C motif chemokine ligand 14)
- AvBD3 (avian beta-defensin 3)
- CECR1 (cat eye syndrome chromosome region, candidate 1)
- ADRB1 (adrenoceptor beta 1)
- GAL (galanin and GMAP prepropeptide)
- CCL4
- WNT8B (Wnt family member 8B)
- CXCL8 (C-X-C motif chemokine ligand 8)
- DVL1 (dishevelled segment polarity protein 1)
- AvBD4 (avian beta-defensin 4)
- NMB (neuromedin B)
- A0A8V0XMR8
- RPGRIP1L (RPGRIP1 like)
- MAGI3 (membrane associated guanylate kinase, WW and PDZ domain containing 3)
- NDP (NDP, norrin cystine knot growth factor)
- AvBD8 (avian beta-defensin 8)
- APELA (apelin receptor early endogenous ligand)
- CNRIP1 (cannabinoid receptor interacting protein 1)
- NTS (neurotensin)
- AvBD5 (avian beta-defensin 5)
- A0A8V0ZHG0
- AvBD11 (avian beta-defensin 11)
- PTCH2 (patched 2)
- CX3CL1 (C-X3-C motif chemokine ligand 1)
- HOMER1 (homer scaffolding protein 1)
- USP4 (ubiquitin specific peptidase 4)
- CCLI8 (C-C motif chemokine ligand 18)
- SDCBP (syndecan binding protein)
- AGRP (agouti related neuropeptide)
- P2RY1 (purinergic receptor P2Y1)
- CTHRC1 (collagen triple helix repeat containing 1)
- ASIP (agouti signaling protein)
- AvBD10 (avian beta-defensin 10)
- CCL31 (C-C motif chemokine ligand 31)
- A0A8V0YVQ4
- GHRL (ghrelin/obestatin prepropeptide)
- MSMP (microseminoprotein, prostate associated)
- APLN (apelin)
- PNOC (prepronociceptin)
- HCRT (hypocretin neuropeptide precursor)
- VPS35 (VPS35 retromer complex component)
- NES (nestin)
- NARS (asparaginyl-tRNA synthetase)
- IL8L2 (interleukin 8 like 2)
- SLC9A3R1 (SLC9A3 regulator 1)
- ARRDC3 (arrestin domain containing 3)
- CALCA (calcitonin)
- CCLL33 (C-C motif chemokine ligand 33)
- HOMER2 (homer scaffolding protein 2)
